microRNA set: RP11-392M18.5
Species: Homo sapiens
Database: miEAA, NPInter mature

microRNAs (22):
hsa-miR-520a-5p, hsa-miR-20b-3p, hsa-miR-302a-3p, hsa-miR-106b-3p, hsa-miR-433-3p, hsa-miR-373-3p, hsa-miR-519d-3p, hsa-miR-106a-3p, hsa-miR-520b-3p, hsa-miR-526b-3p, hsa-miR-520c-3p, hsa-miR-302d-3p, hsa-miR-372-3p, hsa-miR-302b-3p, hsa-miR-93-3p, hsa-miR-215-5p, hsa-miR-490-3p, hsa-miR-520e-3p, hsa-miR-192-3p, hsa-miR-520d-5p, hsa-miR-370-3p, hsa-miR-330-3p
